Organism: Mus musculus
Source: Gene Ontology annotations
Aspect: molecular function
Evidence codes: IDA direct assay; IEA electronic annotation; ISO sequence orthology

Genes annotated directly (3):
- Slc12a3 (solute carrier family 12, member 3): enables, IDA PMID:15068971; ISO; IEA
- Slc6a1 (solute carrier family 6 (neurotransmitter transporter, GABA), member 1): enables, IEA; ISO
- Slc6a2 (solute carrier family 6 (neurotransmitter transporter, noradrenalin), member 2): enables, IEA

Further genes annotated to more specific terms (14):
Slc12a1 Slc12a2 Slc18a1 Slc18a2 Slc22a1 Slc22a3 Slc6a11 Slc6a12 Slc6a13 Slc6a18 Slc6a3 Slc6a4 Slc6a6 Slc6a8

GO term: sodium:chloride symporter activity
Enables the transfer of a solute or solutes from one side of a membrane to the other according to the reaction: Na+(out) + Cl-(out) = Na+(in) + Cl-(in).
Identifier: GO:0015378
Parent terms: is a monoatomic anion:sodium symporter activity; is a chloride:monoatomic cation symporter activity
Child terms with annotated genes: dopamine:sodium symporter activity (4); gamma-aminobutyric acid:sodium:chloride symporter activity (6); norepinephrine:sodium symporter activity (3); serotonin:sodium:chloride symporter activity (3); sodium:potassium:chloride symporter activity (3); glycine betaine:sodium:chloride symporter activity (1); neutral L-amino acid:sodium:chloride symporter activity (1); sodium:ammonium:chloride symporter activity (1)
